IGSF1 deficiency syndrome
Mus musculus, Rat Genome Database disease ontology annotations

A syndrome characterized by hypothyroidism that is present at birth, delayed testosterone increase in puberty, and testicular enlargement in adulthood that has material basis in mutation of the IGSF1 gene on chromosome Xq26.

Identifier: DOID:0111140
Synonyms: central hypothyroidism and testicular enlargement; central hypothyroidism with testicular enlargement; CHTE; IGSF1-RELATED CONDITION; X-linked central congenital hypothyroidism with late-onset macroorchidism; X-linked central congenital hypothyroidism with late-onset testicular enlargement
Parent terms: is a X-linked recessive disease; is a hypothyroidism; is a testicular disease
Evidence codes: IAGP association of genotype and phenotype; ISO sequence orthology

Genes annotated directly (2):
- Fancb (Fanconi anemia, complementation group B): ISO from ClinVar PMID:24033266
- Igsf1 (immunoglobulin superfamily, member 1): IAGP from MouseDO; ISO from OMIM; ISO from ClinVar PMID:23966245
